Organism: Homo sapiens
Source: ENCORI (starBase), predicted sites supported by Argonaute CLIP-seq

Targets (1905):
ARL5B, PEDS1-UBE2V1, TYW3, ATP9A, ZNF91, PREX2, ACVR2B, RAB11FIP1, ZNF101, NOTCH2, MEX3B, SLC35A4, VANGL1, ORAI2, SLC46A1, EMP1, PIP5K1C, TMEM43, C5orf24, RAB5B, GOLGB1, STAG2, PLXNA2, ZNF329, HSP90B1,
AL136295.5, CDC7, SACK1H, MEX3D, SIKE1, CLTB, TMEM101, RDH11, NALF2, LARP4B, PPP1R3C, MMD, TCFL5, MSH6, PTPRM, GLIPR2, PSMD11, CD320, VGLL4, BCL2L11, DRAM1, ZNF302, CCSER2, IPPK, THADA,
FAM20B, SARAF, COXFA4, CNIH4, FBXO31, TNFRSF1B, B4GALT4, UBL4A, ARID3B, ZNF669, PAN3, ZNF747, DLG1, AREL1, CASP7, RFX4, PPP2R2D, SLC4A7, KCNK6, COL6A3, TAPT1, WDTC1, ADAMTS9, OAF, MATR3,
CELF2, CDKN2B, ARRDC3, SELENOI, CARNMT1, TATDN2, COBLL1, RBM25, AC132217.2, CCDC186, ITPKB, BCL2L1, HDGF, IMP3, IFFO1, SUDS3, SERF2, TTC4, IRF2BPL, PURB, TSC2, IKZF4, ZNF497, ZSWIM8, ZNF799,
UBAP1, HEY2, TRIM62, MT3, PDK4, XPO1, PRMT5, ZNF134, DDX47, GHITM, ALDH2, PDXK, REEP5, SSH1, AC015813.2, IPO5, TIMCC, RWDD1, THBD, RIPOR1, YWHAB, ZNF550, SIGMAR1, PLD5P1, YIPF4,
YARS1, COLGALT1, TENT5C, FMNL3, ZNF626, TCAF1, ATAD2B, IL2RB, MKLN1, GBF1, BOD1, STRIP2, PSMD2, BET1, DZIP1L, PKIA, PIGQ, PICALM, ERO1A, CDV3, GCC2, NIPSNAP1, APLN, MEF2D, PROSER1,
FSTL1, OLIG1, GASK1B, SLC4A10, PPP1R9B, TAGLN2, TMEM9, CACUL1, THRB, GNB2, CRKL, FUNDC1, ZNF317, SFXN2, AEN, IST1, CERT1, VCP, CTC1, ZNF768, CYB5B, PPP2R2A, SART3, PELO, LSM14A,
EIF4B, GJC1, HIC2, CDC42EP4, ZNF823, DPAGT1, CUX1, CDC14B, SH3PXD2B, DDX3X, ZC3HAV1, SMARCD1, SLC20A2, ATP5MK, SLC2A3, CENPQ, NR6A1, UNKL, CCND2, BCL2L2, VMP1, HSPA12A, PCDH9, NSUN3, RAB3B,
PDPR, PYCR2, POGZ, TRIB1, AC253536.7, SHTN1, PDXP, MYO10, USP53, ZNF730, FAM135A, SMC4, ZNF227, AR, ELL, RBBP9, LMAN2, CMTR1, HSP90AA1, FGF1, CEP76, TENM1, NIF3L1, SLC20A1, AFAP1,
AC068946.2, ZNF208, PPP1R13B, SMOC1, XIAP, SLC6A6, ARID1A, Z83844.2, ZNF354B, KPNA1, AC005520.1, NCLN, TICAM2, ZBTB38, HSPA13, CORO1C, TUFM, FYCO1, ZNF24, CCDC117, NRAS, SLC9A2, RAB7A, SPRYD3, GOSR2,
LUC7L2, TPM4, PGM2L1, KLF9, ZNF778, SPPL3, ZNF138, RPUSD4, LAMC1, IRS1, ZNF621, GTF3C4, USP37, MYLK, ZBTB41, GM2A, ZNF570, EEF1AKMT2, ZFP1, SEPTIN8, CLIC4, MTHFD2, FOXO3, SLC11A2, AZIN1,
ILK, IGSF3, LRRC58, RETSAT, CSTF2T, TBX15, PLAGL2, PHF13, FGF2, SCAF11, CMAS, SLC35F6, CAMK4, CALCRL, COL3A1, EIF3A, RAB12, TSC1, BTN2A1, SMCR8, UBE3C, PNMA1, TTL, CLUH, ARPP19,
GNB1, SGMS1, BMAL2, EIF2B1, ARL10, CMTR2, TRIOBP, SNX14, PRRC2C, NCOA1, TMBIM1, AL445685.3, CADM3, FAM219A, TEAD2, RNASEK, CMTM6, ZNF814, N4BP1, PLRG1, RCHY1, MDN1, ZNRF2, MXI1, CHD2,
ZFP90, ARK2N, VPS37C, SRPRB, ZBTB10, CEMIP2, RPS6KA3, POFUT4, PHF8, AP5S1, AMMECR1L, OPN3, GALNT1, FUT4, RAD21, KDM2A, ASAP1, RPS6KB1, LMBR1, SLC38A1, ZNF304, MYO18A, NHSL3, PPP4R1, ACTR1A,
RSL24D1, FGFBP3, EDN1, GDI2, DCTN2, MAT2B, ZNF514, TMTC3, WNT5A, MPDZ, PNPLA8, IP6K1, PPM1B, JADE1, NCAPD3, NOVA2, NCAPD2, OAT, TNRC6B, MEGF10, MED29, MECP2, PDCD7, PKD2, DDX6,
PHTF2, SOWAHC, CAMKV, GTF2A1, EYA3, CABLES1, RSBN1, SLC5A3, NKTR, M6PR, EPG5, NNT, CD276, HS2ST1, FXYD6, RASSF3, ID3, FAM3C, ATP2A2, SPDL1, MTX3, NUDT21, TPM3, EEIG1, TRMT11,
LONP1, XPR1, RBMX, GXYLT1, ZNF419, INSR, LRP1, TTLL1, ZNF708, KCTD5, P4HA2, PTPN21, SH2B1, SLC2A1, GIGYF1, HDLBP, RER1, MPDU1, TBC1D9, CASD1, LRP6, NDC1, MSRB3, ZNF776, C2CD2,
TBC1D12, VPS28, KRT18, ANKFY1, JUN, YTHDF2, LONP2, ATRX, HSPH1, ALYREF, PIK3C2B, ERRFI1, SYS1, TICRR, TMEM107, PRKDC, ZNF100, RABEP1, LRRC17, SLITRK5, TMEM128, ACVR1B, URI1, BBX, WNK1,
BTG2, CKAP5, FASN, ZSCAN32, AIRIM, STMN4, STEAP2, ATAD2, RFLNB, ASB1, TUBD1, FLNA, ZNF254, PTP4A2, CEBPG, FBXW7, MTF2, HERC1, MSH2, YWHAG, SCN8A, UBAC2, PKP4, NEK9, MGA,
DCUN1D3, OTULIN, LUZP1, MAFG, HDHD2, CDCA7, SALL1, RAB30, ZNF460, GINS3, TMTC1, KCNMA1, FHIP1A, ZNF117, ANO6, IBA57, TMEM18, ARID5B, ARHGAP17, FBXO32, CD55, AIMP1, PDGFB, AC012254.2, HEXIM1,
ZBTB21, CHD5, ZNF675, PDS5B, PTEN, FNIP2, ZNF586, PHF19, EMP2, ACAP2, SSR1, USP36, TWSG1, SKI, ASB13, ATG13, TFAP2C, ALG10, CTSB, SMARCE1, PTPRE, LPCAT1, MUL1, POLR3D, POMT2,
SCARB2, ZDHHC18, MAP4K4, CEP57, MYO1C, EHD2, HNRNPK, SPOCK1, CREB5, HABP4, GNL3L, GRIA2, DSE, MRPL19, CAMSAP2, GART, VPS13C, BAIAP2, MIDN, SETD7, ZNF124, MAP3K2, NRIP1, HEG1, UNC13A,
ANP32E, ST8SIA3, FDFT1, NUP50, KCTD15, FURIN, MTR, DLG2, MSMO1, SERTAD4, WDR82, ZNF714, ACTB, POLR3B, PHLDA1, ZNF17, SETD4, CASC3, GCNT2, SLK, SULF1, CAV2, FNIP1, ZDHHC16, IER5,
ETS1, ARHGDIA, CHCHD3, ZNF410, SERPINE1, POLDIP3, FAM131B, ADCY9, CTNND1, CCDC50, SYT17, ZNF266, RBM38, NR3C2, IL6, ZNF469, GUCD1, TEF, PIK3IP1, GPAM, FAM120A, CASZ1, FAM174B, DKK3, IL1R1,
PRKCA, SUSD6, QTMAN, TIMM17A, AC048338.1, ELN, PAG1, PRPF4, NFKBIB, UBE2Q1, MED14, ZNF462, FBXO22, MRPS25, VKORC1L1, GATA2, ERF, BLTP2, LMAN2L, PSME4, TIGAR, MFN2, SLC25A36, RC3H1, GTSE1,
SLC35A1, SNPH, MED1, NRN1, NSD2, DCTN5, HNRNPA3, ANKRD50, HNF4A, PPP4C, SEC11A, MYH10, EXOC5, WBP2, PI15, DCP2, FAM199X, MCRIP1, EML4, GATD1, IRS2, ATP6V0E2, BHLHE40, MAT2A, AP3S1,
SIRT1, FREM2, PALM2AKAP2, BAP1, ZNF180, ARHGAP4, TNFAIP1, ZNF23, PRKAB2, SPRED2, NFIB, NR1D2, ABCB6, N4BP2, TFPI, CLCN5, RPUSD2, ZNF548, ENC1, ZNF618, IGF1R, ZDHHC7, IPO9, PANK1, DERL1,
CDCA8, ZNF704, AFF4, ZDHHC3, BCAT1, BORCS6, KDM4B, ALB, HYOU1, PDLIM5, CRAT, NUP62, CCNT2, PHAX, ROCK1, LMNB2, WDR62, DCTN1, SRSF9, AC006030.1, ZNF652, RIOK3, XPO4, UBE2I, CDK6,
BRD10, MROH7-TTC4, ZBTB47, KAT14, PEA15, GCN1, HIVEP2, LPCAT3, RXRA, ARHGEF12, SOX2, CD81, CCDC86, UBE2R2, PARP1, MRPS11, H2AZ2, CEMIP, POLR3E, ZSWIM4, STMN3, PI4KB, HBEGF, TNS2, DDOST,
DOCK5, SEPTIN2, RGMB, CDH1, AC026786.1, RTL8C, TTYH3, CEP95, RICTOR, DUSP3, CBFB, C1orf216, LARP1, LPGAT1, GJB1, TRAPPC10, SDC1, ZNF791, GLTP, ATP1B3, STK11, MCRIP2, IRF9, TENT4A, CHD3,
PAX5, ENPP2, ZNF480, CLDN4, CSRNP2, SDAD1, RAB6A, PWWP3A, ASIC1, PRC1, UFC1, TOMM20, ABL2, UBA6, MIER1, BCL9, PYGL, MINK1, BRPF3, FAM193B, ZNF484, DNAJC16, EIF1AX, RNF169, THSD4,
EVC, XPO7, RAB4B-EGLN2, TP53BP2, RTF1, TRIP13, TMEM80, PPP2R1B, PFKFB3, SOD2, SEPTIN7, FOXC1, TRAK1, NXN, ARCN1, MTPN, SGPL1, PRDX1, CDC42BPB, CEP120, UTP14C, BLM, ZNF45, RAB9A, SF3A1,
AKAP1, PHLPP1, PDP1, LSM8, GANAB, SPRY4, CDC42BPA, DOCK9, RAP2C, RIMOC1, AC003006.1, BAIAP2L1, TULP4, ZCCHC14, RNF44, ZNF10, ZNF763, MRFAP1L1, CRTAP, OLR1, ZFYVE21, ZNF195, EDEM3, CHTOP, PAFAH1B2,
PKN2, KNSTRN, AC010522.1, HAPSTR1, PLXNC1, DBNDD1, ADCY6, FZD3, CCDC80, NCR3LG1, ZNF813, GID8, ERBIN, NFIC, RYR2, ZNF761, PGAM5, FAM47E-STBD1, NUDT16, ZNF211, SFT2D2, TMEM33, ETV1, DSP, SMIM13,
DAG1, ADPGK, MCL1, CDC25A, NFYB, UBR4, SPARC, USP9X, RPL39, ZMIZ1, ZNF441, BTF3L4, CCNJL, HIGD1A, TMEM170B, G3BP2, MTUS1, HERPUD1, PROX1, SF1, CCDC93, AC003002.3, PPT1, ZNF184, TRAM1,
ZNF160, MIGA2, PPP1CC, USP24, ARMCX3, MYO5A, ZNF680, CMBL, RALBP1, PIKFYVE, POMGNT1, OTUD1, MARCHF6, MPZL1, ELAVL2, ZNF273, SYNGR2, ZFP36L1, MAP4, ZNF587, ATP2B1, SCRN1, MAPK1, PRDM15, TGM2,
CDC14A, DENND4B, ANXA5, CHP1, SCN2A, SMARCC2, STAT5B, PPCS, RRP1B, DONSON, FANCA, MAGT1, ERBB3, FBN2, SMAD2, AGPAT3, PPIP5K2, NDRG4, SHPRH, PLCG1, NACC1, ZNF493, UBXN2B, MTMR4, MPHOSPH8,
PHLPP2, RPTOR, PPP4R3B, SPEN, ITGB1, TMBIM6, UBE2V1, GRK3, SH3BP5, TOB2, CHRD, REPS2, SECISBP2L, SYP, RAD18, ZKSCAN8, TCAIM, PPM1A, ST6GALNAC3, POLR3GL, ADARB1, BRAF, DYNLT2B, PNP, SHCBP1,
PSMA5, HSPA2, PPP1R12B, UBE2D2, AKIRIN1, MBNL1, ZKSCAN1, ZNF518A, NUP153, GJA1, ENPP5, RAP1B, DCBLD2, APC, IER2, ZNF226, BLCAP, POM121, ELK4, AKTIP, GRB10, CNOT6L, PHF20, FAM169A, ZNF521,
INSIG1, TOP1, IRF4, YEATS4, ATM, SMCHD1, ALPK3, C9orf72, STX12, RPS6KA4, HNRNPA1, UBE2K, ZNF740, ZCCHC24, CKMT1B, FZD4, RDH10, NLK, TTN, SP4, RAB10, TIMMDC1, SVIL, ABHD5, SLC31A1,
GNB4, SPAG9, MYCBP2, ZNF721, CSGALNACT2, MCM3, DCAF12, PRKCE, PPP3CB, DMXL2, ZNF287, GOLT1B, SLC16A2, KIF20B, PRR11, TGFBR1, ERC1, TNS1, ZNF638, NLGN2, HIPK1, KLF11, DST, ICMT, DDX51,
SLC35H1, TNPO2, PNISR, ZFYVE26, SZRD1, DHX37, SACS, MTCL2, APOLD1, CMTM4, CHMP1A, GSK3A, ADSS2, EIF1AD, HCFC2, MAP3K9, ITGAV, ERGIC1, JPT2, MAP3K3, AP001931.2, CBL, EIF4G1, PSKH1, CD46,
MED13L, CDK12, EPB41L5, ELOVL7, CALM1, ESRP2, YPEL2, NMNAT1, ANGEL2, ZNF148, TMOD3, KIF1B, SUN2, PALLD, MED24, HEXA, TGFBI, DYNLT3, MSL2, PRICKLE1, SYNCRIP, PCNT, IVD, FNTA, MRTO4,
RNF157, CENPF, CFL1, PSMD8, ZNF44, USP22, ZHX3, CDH2, FOXK1, UBLCP1, HNRNPUL1, MRPL42, KLF3, TBC1D2B, HNRNPAB, AC017083.3, MBOAT2, C19orf12, CCP110, YES1, ATP11B, RCAN1, SYNGR1, FZD5, MBP,
NUP98, MAPRE2, SEC61A1, SGIP1, STK24, BCL2L13, SFXN1, HAUS3, ARL4D, CWC22, SFPQ, TAF5L, EIF5, TSN, OGFOD3, OXSR1, PDE4DIP, SERP1, TIPRL, NT5DC3, SLF2, SLC39A6, KDM3B, AGO1, DDT,
ACSL4, CIPC, AC010547.4, PGAP6, NUP210, EMC1, VMA21, LCOR, DYM, SC5D, KMT5B, AMFR, ACVRL1, ABLIM1, DCTD, MKI67, TBKBP1, RAB18, PPTC7, CDK9, RBM17, CTNNBIP1, NCS1, C22orf39, CCT2,
TNRC6A, SIK1, PLD1, RIMS3, UQCC1, SRSF8, ITGB8, GRAMD4, YWHAH, BRI3, PTPRK, PNRC2, CPSF6, TIMP3, STBD1, ULK3, ALG10B, PSMD13, ZC3H14, TMEM245, ZNF182, PPFIA1, HOXA7, KLF6, SLC1A5,
AP3M2, SPTAN1, THY1, PCMTD1, RPL32, CSGALNACT1, TM9SF3, MARCHF7, LATS2, AKAP12, ZNF83, TRAM2, PPIL2, ITPRIP, ST6GAL1, MYCBP, KNOP1, TMEM132B, DICER1, SOWAHA, TMEM164, GPT2, TNPO1, UBR1, TMEM184B,
LIMCH1, TNS3, TMEFF2, DZIP3, RREB1, CSNK1A1, NMNAT2, JAM3, ZBTB44, ENDOD1, THRA, BSN, ASL, MACF1, ETS2, CDR2L, KDM5B, ILRUN, NAV1, AC091167.2, ANKRD11, GNA11, TRIM37, SNX13, DHDDS,
PIK3R3, PDPK1, RARS1, TRIM2, TLE4, COPS4, KIDINS220, S100A6, RIMS4, AMBRA1, KIRREL1, AC005020.2, ITPRIPL2, APLP2, PRKAG1, TXNIP, RNF216, TMEM242, SEMA4C, PUM1, RSF1, PM20D2, ZNF37A, DDAH1, PLEKHB2,
PAFAH1B1, NRP2, NECAP1, SCAMP3, EFHD2, CHST3, MAX, RGS16, RPLP0, RAP2B, LY6E, ERI1, TCEA1, TNFAIP3, LONRF2, CAB39, CCT3, P3H1, FLII, COPS8, MGAT4A, TCF12, SLC7A8, ZNF655, ALG11,
NOL11, PIM3, NUDCD3, UNG, UBP1, CS, ZNF551, PTGR3, VPS41, B3GLCT, ESR1, PRKAR1A, ARPP21, TIMM23, CCDC32, NID2, ZNF620, ATP6V1C1, MAL2, WAPL, ARGLU1, HP1BP3, REV3L, NDFIP2, ZNF33B,
NRSN2, MEGF9, AFP, PDE3B, FUT1, DHCR24, NF2, DGKE, FNBP1, EARS2, BICD1, CDK5R1, ZWINT, AHCYL1, SLC16A9, SURF4, SNCB, SAR1B, ITPRID2, MTDH, TMED7-TICAM2, ITGA5, ZNF107, MRFAP1, NRCAM,
GNAS, NUP205, TRIM8, EIF2AK2, ZNF391, SLC38A2, ATP6V1H, NCOA3, CCN1, TRMU, RAB3IP, ABCA1, RAB22A, WNT9A, TPM1, CLEC14A, ZFHX3, TBC1D32, MESD, SLC25A26, PANX1, ZNF765, CHRNE, PARD6B, DOCK4,
SYVN1, ACAD9, UCK2, MEX3A, ADAM10, TRIM32, ZSCAN12, FRAT2, KMT5A, BIRC5, UBXN4, DMXL1, OTUD7B, ZBTB5, DYNLRB1, ZNF365, SORT1, GPR158, ATP1A2, TAF13, TTBK1, CSE1L, ONECUT1, CDCA2, AC073508.2,
DDI2, TM9SF4, CLCN4, SEPHS1, MCCC1, ZXDB, HSPA4, USP31, LRP4, WDFY3, RERE, TSC22D1, NEO1, C6orf132, SSH2, PADI2, ZNF84, ADNP2, PCSK6, HTATIP2, SLC29A1, NPHP3, BRD8, APPL1, POLR3H,
CLIP1, AC013477.1, SEC24A, CBX5, PRKCG, THEM6, DNA2, SLC25A25, KICS2, NR3C1, COL12A1, CDC23, TAFAZZIN, G3BP1, C12orf76, MAML1, FANCF, SOX12, HCFC1, SUMO2, G2E3, PLCXD3, KCNA4, IL6ST, RNASEH1,
RRM1, HNRNPC, SYBU, RAB3C, SLC16A6, ASH1L, SYNGR3, FIGN, STX6, GTPBP4, CD2AP, PDCD11, CENPN, IQGAP1, ZNF827, PAK6, QKI, ZNF286A, COX14, LETM1, KPNA6, CEPT1, DPY19L3, LPL, S1PR2,
RDX, PHC3, TMEM97, AGO3, ITGA4, HAT1, NECTIN1, GRIA1, DNAJB1, UACA, ZNF559-ZNF177, IKBIP, QSER1, BRD3, ATF3, AC005324.3, TFRC, CREBZF, ABCA2, PLEKHA1, TVP23B, COL5A2, NAP1L4, CBX4, CCNJ,
ZNF691, SLC35D4, SPOPL, SLC12A2, JDP2, SP2, ABI2, LTA4H, SPATS2, DHTKD1, SAR1A, SYNJ2, NUS1, FADS1, SGCB, NPHP3-ACAD11, ARFGEF3, RFTN1, NADK, SETD5, SFN, ZNF177, POFUT1, STRAP, GLUL,
INTS4, DYNC1H1, NFAT5, IMP4, TLN1, ZNF549, FAM53B, GNA13, TANC2, SGPP1, EFNA3, MCM7, POLR2B, EIF2A, RAB8B, SAT1, ZNF439, ZNF585B, MGAT5, GRHL2, ZNF808, CSRP1, UNC119B, POM121C, PLCL2,
CDS1, COQ7, MINDY2, RALGAPB, UBE2V2, TRIM44, KLF7, RYBP, NUAK1, WDR4, DENND11, HHEX, USP42, POU2AF1, BEND4, NDUFS2, TBC1D5, BMPR2, ZMYND8, JARID2, MRPL1, GPR27, VPS13D, GPRC5B, CD83,
DDX42, PSRC1, KAT6A, RTL6, PPP1R14C, SLC30A5, TM7SF2, JMJD1C, BRK1, AC068831.6, CLCF1, VPS13A, TIAM1, ATG16L1, SRSF1, STRIP1, EEF2, IFI16, TRNP1, TUB, HHIP, STRN, FN1, PCYT1A, PCMTD2,
MMS22L, AC108488.2, SMAD5, PDGFRA, CMKLR1, CDC73, PPP3R1, REPIN1, CREB3L2, AC002310.4, ZMYND11, TK1, RANBP3, EPHA3, MYEOV, SIRPA, IL6R, CYB561D1, TMOD2, QARS1, GMCL1, DCAF7, SEC24C, PHYKPL, SEMA4D,
SETBP1, IRF2BP2, SLC7A1, PIGS, FBLIM1, TXNDC12, RBM15B, PACS1, ADAMTS4, TOP3B, SRPK2, PUM2, CTPS1, ZNF430, CELF1, PAQR8, ZNF624, SH3PXD2A, PRLR, LDLR, PSD3, ZNF561, AMOTL2, THUMPD3, ZNF530,
STAT3, ACER2, MGLL, DESI2, RIF1, RAP1A, ZNF562, PODXL, SVEP1, SMG1, PRXL2A, RIN2, ARL8A, RAB2A, ZNF443, RNF149, PEG10, PAPOLA, KIAA1191, ZNF417, IL10RB, UBE2Z, CGGBP1, SCD, PDIA6,
SMAD3, API5, TADA2A, ATXN1L, RRAGC, RNF144B, AP000295.1, SESN2, RHOQ, TNRC6C, SRD5A1, PGF, VEZF1, SSR2, AGFG1, CRAMP1, GADD45G, MDFIC, MARCKS, LCLAT1, PAPSS2, MED13, GMEB1, MBD3, ABHD2,
SLAMF7, RAC1, CPT1A, LZTS3, NFIA, IGF2, ABCC1, STC2, JRK, RUBCN, RGS5, PANK2, OTUD4, TUBB6, PBX1, TENT5A, HMGN2, ATXN2L, HMGA1, ZNF544, ZNF609, PSMC5, COIL, TMEM129, ZNF207,
CD2BP2, YOD1, PLEC, MAP7D1, SLC2A4RG, DOCK3, MSI1, P4HB, TTPAL, DDX11, ENSA, IKZF2, NMT1, SRL, CHSY1, SREBF2, RABGAP1, AL031708.1, BPNT2, IL18BP, NFE2L1, INTS6, SCAP, CHD4, ATP2B2,
CDYL2, PSMD1, METTL15, FOSL2, HINT1, TFDP1, VAPB, EGLN2, ANO5, LTBP4, EPHA2, TMEM47, HYCC2, KMT2C, PHF3, NARS1, RCCD1, ANTXR1, TMX4, CAPN2, DNM1L, ENAH, OSTC, WSB1, NEXN,
ESRRA, PSME3, ZIK1, RNF213, LAS1L, HOXB13, PTBP3, RCOR1, GPD2, RAB14, SYNPR, EPDR1, LSS, TGS1, SF3B2, TMEM135, RNF122, C8orf33, EOGT, BSDC1, AAK1, B4GALT3, MCFD2, CDC50A, NDST1,
VPS33A, CD93, UBN1, PBRM1, RETREG3, TPX2, CD47, SLCO1A2, CCNG2, BTNL9, ZNF19, ANKRD52, PRPF38B, ARFGAP3, SLC25A44, CDC42SE1, LAMTOR4, CYCS, RPL28, VCPIP1, KIF3B, KDELR2, ZNF146, IFNAR1, ROCK2,
SLC44A2, SLC38A7, PC, C1orf198, RHOU, RAB11A, ETF1, ZNF746, RNF26, TMEM127, KLF16, AC069257.3, CTNND2, MARVELD1, SLC35F1, GDI1, FOXN3, MRS2, MRPL30, TSKU, UBE2D3, TIMELESS, NOL6, RRAS2, CREBRF,
NGRN, TACC1, DNAJC6, NIBAN2, ZNF92, HSPD1, DIP2A, MRGBP, SPTBN4, ATP6V1G1, SERPING1, HNRNPU, PMP22, TNFSF9, ONECUT2, CC2D1A, WBP11, MLXIP, EPB41L4A, EFCAB14, NABP2, SYNJ2BP, KMT2A, TMPPE, ARHGEF3,
SLC40A1, DAAM1, MAP2, POLE, NEMP1, ZBTB7A, GMFB, COL5A1, PTAR1, EGR2, MARCHF5, SOX9, MAPRE1, NT5C2, SH3RF3, VOPP1, DDX5, MSANTD4, CPSF7, CACFD1, UBN2, MSI2, EPHB4, HYPK, LRATD2,
CAND1, GAS7, STRADB, CDK13, PTPN1, RLIM, RAI14, CSNK2A1, ENGASE, GPC1, AC006064.6, BLOC1S3, TMTC2, EXOSC2, CREG2, C1orf21, SNX27, MAPK1IP1L, PCDH1, F11R, SLC7A2, TGFBR2, CXCL12, AC022384.1, IGF2BP1,
DNMT1, SCN1B, CXCL11, PAK2, PHC2

microRNA: hsa-miR-515-5p
